GO term: negative regulation of establishment of RNA localization to telomere
Species: Rattus norvegicus
Database: Gene Ontology annotations
Description: Any process that stops, prevents or reduces the frequency, rate or extent of establishment of RNA localization to telomere.
Identifier: GO:1904911
Synonyms: down regulation of establishment of RNA localisation to telomere; down regulation of establishment of RNA localization to telomere; down-regulation of establishment of RNA localisation to telomere; down-regulation of establishment of RNA localization to telomere; downregulation of establishment of RNA localisation to telomere; downregulation of establishment of RNA localization to telomere
Parent terms: is a negative regulation of biological process; is a regulation of establishment of RNA localization to telomere
Regulates: negatively regulates establishment of RNA localization to telomere
Aspect: biological process
Evidence codes: ISO sequence orthology

Genes annotated directly (1):
- Terf1 (telomeric repeat binding factor 1): involved in, ISO
